Organism: Candida tropicalis MYA-3404
Source: Gene Ontology annotations
Aspect: molecular function
Evidence codes: IEA electronic annotation

Genes annotated directly (2):
- CTRG_04449 (arginyl-tRNA synthetase): enables, IEA
- CTRG_04450 (arginyl-tRNA synthetase): enables, IEA

GO term: arginine-tRNA ligase activity
Catalysis of the reaction: ATP + L-arginine + tRNA(Arg) = AMP + diphosphate + L-arginyl-tRNA(Arg).
Identifier: GO:0004814
Synonyms: arginyl-tRNA synthetase activity
Parent terms: is a aminoacyl-tRNA ligase activity
